# urocanase deficiency

Organism: Homo sapiens
Source: Alliance of Genome Resources disease annotations
Evidence codes: IAGP association of genotype and phenotype

A histidine metabolism disease characterized by urocanic aciduria and other variable manifestations including intellectual disability and intermittent ataxia that has material basis in mutation homozygous or compound heterozygous in the UROC1 gene on chromosome 3q21.3.

Associated genes (1):
- UROC1 (urocanate hydratase 1): implicated, IAGP

Identifier: DOID:0112180
Synonyms: encephalopathy due to urocanase deficiency; high urine urocanic acid levels; urocanate hydratase deficiency; urocanic aciduria; UROCD
Parent terms: is a autosomal recessive disease; is a histidine metabolism disease
